Gene list: PMC10223558__F8
Species: Homo sapiens
Database: Harmonizome dataset PFOCR Pathway Figure Associations 2024
Description: Expression analysis of genes involved in PI3-AKT-mTOR pathway post MMTV expression (Pathway Figure Optical Character Recognition, )
Study: PMC10223558
Link: https://pfocr.wikipathways.org/figures/PMC10223558__F8.html
Set type: pathway
Association: protein-pathway associations extracted from figures in published literature
Measurement: association by literature curation

Genes (30):
- ANGPT2 (angiopoietin 2)
- BAD (BCL2 associated agonist of cell death)
- BCR (BCR activator of RhoGEF and GTPase)
- BRCA1 (BRCA1 DNA repair associated)
- CASP9 (caspase 9)
- CCND1 (cyclin D1)
- CD19 (CD19 molecule)
- CDC37 (cell division cycle 37, HSP90 cochaperone)
- COL1A1 (collagen type I alpha 1 chain)
- COL1A2 (collagen type I alpha 2 chain)
- GRB2 (growth factor receptor bound protein 2)
- IGF1 (insulin like growth factor 1)
- IGF2 (insulin like growth factor 2)
- IRS1 (insulin receptor substrate 1)
- MDM2 (MDM2 proto-oncogene)
- MTOR (mechanistic target of rapamycin kinase)
- MYC (MYC proto-oncogene, bHLH transcription factor)
- PDGFD (platelet derived growth factor D)
- PDK1 (pyruvate dehydrogenase kinase 1)
- PTEN (phosphatase and tensin homolog)
- RAC1 (Rac family small GTPase 1)
- RASGRP3 (RAS guanyl releasing protein 3)
- RBL2 (RB transcriptional corepressor like 2)
- RHEB (Ras homolog, mTORC1 binding)
- SYK (spleen associated tyrosine kinase)
- TLR2 (toll like receptor 2)
- TLR4 (toll like receptor 4)
- TSC1 (TSC complex subunit 1)
- TSC2 (TSC complex subunit 2)
- WNT4 (Wnt family member 4)
